Transcription factor: Id2 (inhibitor of DNA binding 2)
Species: Mus musculus
Database: TransmiR v3, ChIP-seq

Level 1: binding at a predicted promoter (5):
mmu-mir-101c, mmu-mir-203b, mmu-mir-5106, mmu-mir-5620, mmu-mir-6236

Level 2: binding at a promoter supported by high-throughput data (7):
- mmu-mir-1843b
- mmu-mir-203
- mmu-mir-3084-2
- mmu-mir-664
- mmu-mir-6911
- mmu-mir-693
- mmu-mir-7030
